Organism: Mus musculus (genes given as human orthologs)
Source: Harmonizome dataset MPO Gene-Phenotype Associations
Set type: phenotype
Association: gene-phenotype associations from phenotyping studies of knockout mice
Measurement: association by various assays depending on phenotype

Genes (7):
HOXA5 CTSH FSTL1 PTHLH HSPA5 NKX2-1 HSD11B1

Set: decreased surfactant secretion
decreased production or release from pneumocytes of surfactant, a phospholipid present in the lungs that controls surface tension in the alveoli (Mammalian Phenotype Ontology, MP_0010993)
Link: http://www.informatics.jax.org/searches/Phat.cgi?id=MP:0010993
